microRNA set: regulation of transport (GO:0051049)
Species: Homo sapiens
Database: miEAA, GO Annotations indirect mature

microRNAs (84):
- hsa-miR-106a-5p
- hsa-miR-106b-5p
- hsa-miR-1193
- hsa-miR-1203
- hsa-miR-1295b-3p
- hsa-miR-1303
- hsa-miR-1304-3p
- hsa-miR-136-5p
- hsa-miR-150-5p
- hsa-miR-17-5p
- hsa-miR-186-3p
- hsa-miR-190a-3p
- hsa-miR-193b-5p
- hsa-miR-197-3p
- hsa-miR-1976
- hsa-miR-200c-3p
- hsa-miR-20a-5p
- hsa-miR-20b-5p
- hsa-miR-212-5p
- hsa-miR-218-5p
- hsa-miR-2276-3p
- hsa-miR-2392
- hsa-miR-302a-3p
- hsa-miR-302b-3p
- hsa-miR-302c-3p
- hsa-miR-302d-3p
- hsa-miR-302e
- hsa-miR-3149
- hsa-miR-3199
- hsa-miR-335-5p
- hsa-miR-365a-5p
- hsa-miR-365b-5p
- hsa-miR-372-3p
- hsa-miR-373-3p
- hsa-miR-378a-5p
- hsa-miR-4312
- hsa-miR-4438
- hsa-miR-4485-5p
- hsa-miR-452-3p
- hsa-miR-4662a-5p
- hsa-miR-4676-5p
- hsa-miR-4715-3p
- hsa-miR-4716-5p
- hsa-miR-4722-3p
- hsa-miR-4727-5p
- hsa-miR-4757-5p
- hsa-miR-4763-5p
- hsa-miR-4769-3p
- hsa-miR-5089-5p
- hsa-miR-512-3p
- hsa-miR-519d-3p
- hsa-miR-520a-3p
- hsa-miR-520b-3p
- hsa-miR-520c-3p
- hsa-miR-520d-3p
- hsa-miR-520e-3p
- hsa-miR-520g-3p
- hsa-miR-520h
- hsa-miR-526b-3p
- hsa-miR-562
- hsa-miR-5697
- hsa-miR-575
- hsa-miR-589-3p
- hsa-miR-619-5p
- hsa-miR-6504-3p
- hsa-miR-6506-5p
- hsa-miR-6727-3p
- hsa-miR-6736-3p
- hsa-miR-6744-3p
- hsa-miR-6747-3p
- hsa-miR-6778-3p
- hsa-miR-6787-3p
- hsa-miR-6789-3p
- hsa-miR-6814-5p
- hsa-miR-6817-5p
- hsa-miR-6843-3p
- hsa-miR-6848-3p
- hsa-miR-6878-3p
- hsa-miR-6890-3p
- hsa-miR-6894-3p
- hsa-miR-7151-3p
- hsa-miR-8052
- hsa-miR-877-5p
- hsa-miR-93-5p
